# ZNF184

Organism: Homo sapiens
Source: Harmonizome dataset JASPAR Predicted Human Transcription Factor Targets 2025
Set type: transcription factor
Association: target gene-transcription factor associations predicted using known transcription factor binding site motifs
Measurement: association by computational motif search

zinc finger protein 184.  (NCBI Entrez Gene Database, 7738)

Genes (2499):
H4C15, NME8, H3C7, SERPINF2, PPAN-P2RY11, CDH24, SCNN1G, TG, FAM111A, CRLF2, SHOX, SDR42E2, SLC38A1, ANO7, ZFHX3, RFTN2, HTR3D, GRIK5, ALDOB, NAT8, VAMP7, PGA4, PGA5, TSPYL2, MS4A12,
UBA6, HAPLN4, MTMR9, SULT1C4, PRSS58, SPATA31A6, FPGT-TNNI3K, OPN1MW3, PDE4DIP, TMEM202, TYRO3, DSCAM, CFH, TMEM164, TRIM6-TRIM34, ARID3C, ZNF280D, CD44, TOX4, OR51G1, CCR9, PDE8B, PSME1, HLA-DPA1, UNC80,
DSPP, CD1E, RAP1A, IFIT3, AKR1C1, CACNA1A, LRRN4CL, SPATA31A1, PCDHA9, FNDC7, CYSLTR2, ZNF541, PECR, RGL4, TMED7-TICAM2, GP1BA, DEFB4B, BZW1, PMEL, HIP1R, OR6A2, IL9R, CADM4, TCF21, FAM25G,
ASB9, CCDC70, TAC1, KRTAP19-8, VPS53, XAGE1A, GRM3, TAS2R19, TSPO2, GEMIN4, RCSD1, DGAT2, CIBAR1, POM121L12, MEST, BRIP1, ALAS2, PGA3, ZP4, KCND1, UCMA, GUCA1ANB-GUCA1A, PCDHB2, HOXD1, CACNA2D4,
TYR, GNAO1, CAPZA3, CEACAM21, OR2A14, LUZP4, ARMC3, SPMIP11, PGAP1, GBA3, PFN2, RAB43, OR9A2, CALB1, SGPP2, PMFBP1, TIGD4, PCDH10, OR10AC1, IL1B, MKRN2, SPATA31A7, SPATA31A5, MESP2, GALNT15,
NOX3, TRIM26, PCDHB11, CCL17, GAPDHS, KLK12, CRNN, OSBPL10, ASB15, GLS2, MRPL15, SIRT1, TIMM17A, MMAA, GYPE, OR10C1, LHFPL3, LRCH4, PRL, CNTN6, DSG4, OAZ2, ANKRD66, BTN2A2, HNRNPH2,
PTHLH, SGK3, GRAP2, UHMK1, TTR, AZIN2, TNFSF9, NEGR1, SIPA1L1, SPATA31C1, SPANXA2, MPZ, LRRC66, CMKLR1, PTH2R, MUSK, NCOA1, SMIM24, TEX36, IL33, NLRP13, MRPL1, FCER1G, MYH4, PINX1,
ANKRD35, ZNF574, TSPAN10, FRMPD4, CCNI, DEFB112, LCE3C, NPAS3, CHST11, CIMIP7, CMC4, TTLL10, UGT1A3, CD1C, FOXI1, LRRC2, CRYM, KCNMB3, STAT5A, SCYGR4, TFPI, BIVM-ERCC5, BIVM, POGLUT2, AP4S1,
PUF60, VDAC2, PRKD2, DTX3, FOXQ1, FOXD4L4, FOXD4L3, OR5J2, A2M, DDX20, VWA5B2, OR10G4, PARD3, OLFML3, PLCZ1, NECTIN4, SMPX, UGT1A4, THBS1, TNFSF13B, NTM, USP43, TET2, TPM4, FETUB,
SPINK5, DENR, LRRC1, RAB14, PLEKHO1, PCDHGB4, LRRC63, GOLT1A, SAA4, IL22, MRPL37, ANKRD45, LEMD3, ACOD1, ORMDL2, SOCS4, OR5AN1, RXFP1, SYNGR1, RPL39L, ADAM18, SSTR3, GABRA3, NREP, ZNF761,
FRMD4A, TAS2R50, CHRFAM7A, TMPRSS2, RNASE3, TBC1D19, PFKFB2, FMO4, OR4S2, EEIG2, ATP1B4, TMEM220, SNTG1, BTN3A3, PYM1, KRTAP22-2, OR12D2, LIN9, ACKR4, PPP4C, KRT82, CLEC4A, UGT1A5, CDH19, GPR137C,
PCDHA1, DUSP28, KNG1, OR2T7, CPB1, PHKB, ELP2, SLC16A4, ARHGEF1, ASCL3, ZNF705B, NUDT19, FMO3, BRD10, ATP5PB, RIPK2, VSTM2B, ZCRB1, PGAP6, KNL1, PCDHB16, CSF2RB, NEK10, CCR7, SOSTDC1,
RNFT2, SPRING1, PRKAG3, LACTB, SPPL2A, GPX8, EHF, SLC39A6, DPM3, OR8B3, TRIM31, OR13C5, OR13C2, NCAPG, DYNC2LI1, XKR3, KAT14, POLR1E, CFHR5, UBAP2, NFATC4, CCT4, COMMD1, SCIN, OR52N4,
CNTNAP1, TMEM207, NTRK1, RNASE9, MPHOSPH10, MCEE, ARMCX1, PHOX2B, WDFY2, REXO2, LY6S-AS1, SPANXN4, DOCK2, LY75-CD302, KRTAP2-2, FCGR2B, OR5L1, TMEM106A, U2AF1L4, PSENEN, COL3A1, STARD6, FNDC3A, TSHZ2, RCOR3,
DKKL1, PARP8, LSM12, NXPH1, DNPEP, ARTN, TTL, HDAC2, FLG2, PI15, ZPLD1, CCDC34, ACTR6, ATP2A1, TEX9, ADGRB3, SHBG, SMIM36, PTPRA, OR52E2, NEK2, SCGB1C2, SLCO2B1, CPA6, IL17F,
WDR77, SLC8A2, TAPBPL, BYSL, MED20, SLPI, DUSP21, ATP2B4, BNIP1, CCL8, FASN, NXF2B, ADAMTS3, TRPC4AP, LHFPL1, ADAMTS14, FBXL5, FRAS1, RASSF3, AIFM2, NFATC2, MAB21L2, LGALSL, SHOX2, PCDHGA5,
TNFRSF9, LGALS3, CALN1, TGFB2, C3AR1, SLC35G4, CD33, PRDX3, KRT25, TRIM60, CCDC163, BTN3A2, SMC6, ALDH1B1, PCK2, ZNF705A, LDLR, DCAF8L2, GABRG1, OR5D3, SCUBE3, RETNLB, CHI3L2, NAPG, FMOD,
TCEAL1, PHOX2A, CSTA, NICOL1, RNASE13, CAV3, BCL11B, POLR2H, UCN3, ALKAL1, DUSP29, HOXD3, OR6C70, AXDND1, ABI2, OR4C45, GUCY2C, MBNL2, ANKRD22, OR5K1, ITGA9, CA12, ALDH5A1, TMEM35A, YWHAG,
SCN8A, GALP, SLC35A1, MT1B, OR1G1, LCE3B, DTD1, ERVK3-1, GOSR1, PSMC5, OR1S2, NDUFC1, CCDC146, SCYGR10, MAGEB1, SOCS5, SPHKAP, MICAL2, AMACR, PLGLB2, MRPL24, RARS2, ORC3, DYNC2H1, SPAG11A,
CCDC196, SCCPDH, KIF20B, RPS6KC1, MS4A2, SHISA7, CD247, OR4F17, GIMAP6, CCDC47, DGKZ, HSDL1, FABP2, KIF2C, UBE3D, OR4E1, ACTR2, RIC8B, LMOD2, RAP1GAP, LSM2, COLEC12, IL36G, JDP2, HMGXB3,
IPO11, MYF5, PCDHGB2, COPS7A, SPINK13, TEX53, RALGAPA2, ATP9B, CPNE1, EBAG9, ERFE, FGF13, BTN3A1, OR2AG2, RFC3, ESM1, OR2T5, OR7D2, OR4F29, OR4F21, OR4F16, RTL4, OR52D1, OR4D10, ARHGEF7,
NUMB, OR12D1, UCN2, SPDYE5, PRELID2, SCHIP1, CD69, SLC39A14, AVPR1B, FA2H, TRIM49D2, TMEM100, EMCN, TOMM40L, SPATA31A3, SLC27A6, ACAP1, POLR2K, ZNF780A, CYP4Z1, YIPF1, HOXC6, SPATA31C2, LCE5A, IGFBP5,
KRTAP11-1, RBPJ, JAM2, RCCD1, MMP27, B3GNT7, PCDHGB3, ENAH, AGPAT4, MGAM2, CFAP107, KLC3, UFL1, BHLHE41, CCND2, CST7, NOVA1, LYPD8, CLDN12, INSYN2B, FOLR3, PRR23E, RNF169, CCT8, TBC1D8B,
HEPN1, H2BC4, UGT3A1, KRTAP10-11, LEUTX, OR4C3, PAX1, TRIM39-RPP21, AQR, CPA2, IGFN1, SLC11A2, AGXT2, CAPN13, CEP41, AKR1B10, HLA-DQB2, MARVELD3, MS4A6A, PCBP4, OR10Z1, HDHD5, TSKU, CCDC182, ZNG1F,
USP20, DCDC2B, SPATA17, HTR1F, SLC9C2, SMOX, CT83, CD200, TCAP, N4BP2L2, TMA16, HMGB1, NMUR2, CYP3A4, AMY1B, BCL2A1, ZNF19, FUCA1, PDE1A, TTC39C, AP4E1, PROC, GIMAP1, GIMAP1-GIMAP5, SSB,
LRRC53, H1-7, ZIM3, PTMS, DCSTAMP, CD1B, SLC27A1, OR51L1, ZNF219, RTN4RL2, LRRC37A3, ZSCAN12, XCL1, SDC2, SYK, PRSS2, ZNF488, RFPL4B, MINDY3, MMAB, FLT3, MREG, CYP2A6, PGLYRP3, HMGCL,
CWC22, LUC7L, SSX2, ZNF98, NDUFA9, AKAP3, SSX3, NDP, EIF3F, OR51I1, PHYHIP, MOGAT2, LAX1, TARS1, METTL16, STX7, SKAP1, IL37, NXT2, OR4A47, CSPP1, PCDHA6, CALCRL, LEAP2, FGF1,
ZNF845, CHAC2, CREB1, CLEC1B, PDCD4, LENEP, CEP57, ABCB1, DUT, OR52H1, GNA14, MFAP5, CDX4, SSX5, SP8, MTFMT, KCNJ10, RCN3, GPR150, OR2T33, TAAR8, KRTAP13-3, SERTM2, SKAP2, LOC107985101,
ZC2HC1C, VAMP4, ALG10B, DSE, H2AC11, UTP4, ZNF280B, ARFIP1, SLC22A9, RPL35A, CEP128, INCENP, TECTA, CIROZ, CD200R1, SYNDIG1, RNF115, TRIM54, CMTM3, SCAF1, EYA1, NUP62CL, POLR3C, PRDM14, MAGEB6B,
ABI3BP, PMEPA1, GNL3, ETS1, BDH2, LGI1, PAPPA, PRKCA, SNAPC1, LGALS7B, ARHGAP11B, ARHGAP11A-SCG5, ECSCR, LRP1B, BMX, INSL4, ERICH2, FAM234B, EIF3I, KRTAP13-2, C1S, SEC14L2, SYNPO2, KRTAP5-2, SCG5,
LIPM, SMG1, OR6X1, TMEM139, XPNPEP2, ADGRF1, ZCCHC18, OR2M3, ZFYVE9, TNPO2, MAML2, MATN1, GPR101, CTSC, CHD8, OR9Q1, TTI1, RPRD1B, ARHGEF2, UGT2A1, MARVELD1, C1QTNF7, NPY4R2, PEX13, ANKRD55,
OR52L1, OR7G1, MSRB2, STON1-GTF2A1L, BLM, SLC35F3, ARHGEF10, GNS, TBC1D30, ZNF215, OR2W1, NDUFAF5, OR6C68, SIRPD, YIPF4, GALNT3, AGAP6, WDR75, TRPC6, SPIN4, LIMA1, ANGPTL7, HMCN1, OR8D2, MZT2B,
ZNF585A, AKR1E2, HLA-F, NUDT22, LRRC15, ADAM19, NOAZFP, EVA1A, BRMS1L, OR1R1, TIA1, RBM41, DGKA, ABT1, METTL6, RTL1, ITGB4, CCR5AS, EFNA5, DNAJC24, DCDC1, ASDURF, TBC1D10A, SLC5A2, CDC50A,
CCNB1, MT1H, NR1H4, TRPC7, OGN, SAMD15, LIAT1, CNEP1R1, C1QTNF9, PCSK9, RTEL1, CCDC127, LRRK2, SLC48A1, PNKP, NUDCD1, REXO5, VIT, LOXHD1, CYP17A1, RPS27A, TRHDE, SERPINB8, SLC3A2, SOX12,
RO60, TRMU, TASL, DYTN, SPATS1, SYT9, DOK2, ANXA9, SLC6A5, KCNH8, DMTF1, OR4K15, BRAT1, ATF3, CD163L1, CAPN11, FSIP2, DMRTB1, KCNE2, COL6A3, IRF9, LPIN1, FRG2C, ITGB6, CSF1,
ST14, CLNS1A, OR8J3, APCS, POLR1D, DNAAF4, FOLH1, OGFOD1, TEKT3, MMACHC, INSL6, CENPL, TOPAZ1, LIN7A, PRSS8, TTBK2, CITED1, ZMAT2, STOML2, A4GNT, CASP5, SLC1A3, SLC5A12, XK, NPAT,
ATM, FABP6, ZBED11, RNF146, NUDT21, NOPCHAP1, HECTD2, MED12, ATP13A4, ZP2, KLRF1, ZFTA, REP15, TCHHL1, RCL1, RNF183, SERPINA7, PRAMEF2, OR4P4, DDX52, YY1, EPGN, MYT1L, PCDHB7, ZNF276,
CUTA, BPIFB1, SCYGR3, LRRC4C, NECTIN3, MARCHF7, ZBTB7B, RPA4, GOLGA6L7, SLC36A1, CXXC4, CA14, CSF2, ZNF225, POTEB3, HRH2, ZNF562, PPP4R4, OR8J1, TNIP3, RNASE12, PPP1R16B, PRAMEF5, FCAR, ARHGEF4,
COA4, PAAF1, SUCLG1, HAVCR2, VWA2, PSMD14, AMELX, CYP4A22, FRMD1, RPS6, SPINK1, RSPRY1, PSME3IP1, DNASE1, CDH18, GTF2H5, SERAC1, SEMG1, APLN, SLC2A11, STK17A, KRTAP19-4, PREPL, SLC36A2, CNRIP1,
MINDY1, PRUNE1, TRIM44, FOLR2, TMEM91, PRH2, ATP1A3, CSMD2, KHDC1, ATP10B, LSG1, ZNF705G, ESPL1, LDB2, RSPO3, OR5H14, SPACA3, APPBP2, PLG, RGS20, SLC35G5, SLC38A5, FLII, PRR32, TBCEL,
LINC02854, OR2A12, TBL1X, RNLS, HLA-A, OR4C12, FOXO4, OR5M3, DNAAF1, SERPINE3, VCF2, TNN, ZC3H3, ST20-MTHFS, CMA1, PARVA, NPC2, LHX2, ASS1, PGRMC1, GKN2, SCAPER, KHNYN, OR5H6, SNURF,
DOCK3, HOXB3, HOXB6, PPP3R2, IFI16, OPN1LW, SPA17, SPAST, CAPNS2, TMEM255B, TXK, C2CD4A, ZNF286A, ZNF474, ZNF475, YLPM1, MRTFA, CHST2, PISD, CADPS2, GCSAM, TBC1D2, NUDT9, SULT1E1, FAM187A,
ISCA2, SRC, OTUD7B, POP5, MC2R, AGPAT1, POFUT3, ERCC5, CSF3R, KRTAP3-3, ZFPM2, PER2, SH3GLB1, CACNB4, DDX19A, OR10S1, SETD9, HOXB7, FAM180A, ZNF391, CYP3A7-CYP3A51P, DMRTC1B, TNMD, CHMP1B, CDYL,
SLC41A3, COX8C, TMEM258, FADS2, SYTL4, NIPSNAP3A, OR10K2, ZBED3, ADGRA2, IGF2BP3, ZNF626, OR52I2, SEMA6C, PPP1R18, NRN1, ZNF559-ZNF177, FEN1, PTP4A1, VSIG8, UFM1, OR10P1, CBLL1, ARHGAP19, STK39, LPP,
NANOS1, RNF138, FYCO1, TMEM244, PARVB, ILDR1, SCAND1, CHRD, BEST3, SLC6A1, HSP90B1, OR2AG1, NPIPA8, OR2G6, MYOT, ABCB9, BEND5, NEUROD2, FAM120B, GCNA, ACO1, SEPSECS, RPS10, RPS10-NUDT3, PWWP3B,
CCIN, ZNG1C, ABCD2, ZNF233, RHOQ, GUCY2F, KRTAP9-6, PCDHA5, RC3H2, IFI27L2, KRTAP15-1, SRCAP, FDPS, UBL4B, IQUB, OR52E4, TSLP, MAGEA11, ELOVL4, COL17A1, CR2, FBXO11, NEDD8, NEDD8-MDP1, MAGEB3,
PGPEP1, APBB1IP, LASP1, REM2, ZC3H8, SMTNL1, TUFT1, SLC35A3, CYP21A2, OR2L2, SMTN, FAN1, PLPPR2, OR5D16, LYZL2, MGA, ANKMY2, SV2A, VIM, METTL3, IL33R, IL18R1, WASHC3, GPR180, FBXO40,
ZNF439, TRPC5, ZNF560, SAMD13, CNTN5, NADSYN1, DHCR7, PRPH2, RNASE2, SEMA5B, ARB2A, PDYN, APOL6, FAM170A, SPINK6, CRIPTO3, RBMXL2, PYDC1, ENPP2, OR5B21, NUDT10, RPS6KL1, HNRNPA3, GUCA1B, TMPRSS4,
YY2, CAMK2N1, PXYLP1, MAP4K5, NIM1K, GPR55, SYNGAP1, TAFA1, SPTLC2, SMAD5, SPAG16, BCCIP, H2AC19, ADH6, CHAMP1, VCPIP1, PANK2, GLRA1, PEX16, ZNF816, KIAA1586, MAMDC2, HPDL, MRPS35, RPS12,
CLDND1, VAT1L, IFT27, XKR7, SOX2, ST8SIA1, WBP2, SPPL2C, CIB3, CRACR2A, HSBP1, SLITRK2, OTOP1, SPATA31G1, AGXT, TUNAR, TAGLN3, LRTM2, VLDLR, SMYD1, NUFIP1, GPALPP1, TXLNB, SLC23A1, TXLNA,
KCNA5, TMEM230, SFTPA2, NTMT2, ASCC1, CTAGE8, MROH9, PGM2L1, HOMER2, POLR3K, SNRNP25, PPP5C, EFEMP1, CMAS, TFAP2B, ABHD14A-ACY1, PDCD1LG2, GJC2, ACTG2, RDM1, ZBTB42, SPDYE21, ERICH6B, ARID1B, HOMER1,
CFAP251, FBXL15, ENAM, TRIM16, GNAZ, ARRDC2, TUB, TPTEP2-CSNK1E, ZC3HAV1, CALHM5, EVC2, DDX5, SPADH, PRPF40A, SNX9, GPR83, IFI44, SLFN12, ICAM1, SLC39A9, NAA60, ARHGAP6, TMEM70, ELOC, CD209,
EBF1, PTH1R, DEFB107A, OR5AP2, SLC25A3, WDR41, KRT77, ACKR1, RPL27A, TRIM66, MNS1, APEX2, ARL10, RPE, GSTK1, GOLGA1, MSTO1, ZMYND8, NFKBIB, CEP44, PCDHB3, ENPEP, KANK2, OR2T8, CCDC192,
RNF214, TLR7, OR4C11, F5, ZNF558, MBD3L1, TSPAN8, TNKS, FANCD2, OR6C76, ASIC2, GABPB1, ARHGEF9, CIMAP3, AREG, IL2RG, C4BPB, ASIC1, SLITRK5, ZDBF2, IVL, CDC27, BUB3, CENPK, PPWD1,
OR52B4, CNIH1, DEFB104B, TSPAN1, HPR, PCDH15, TP53I3, BTBD18, KCNC4, MTRF1, DEFB113, DMRTA1, OR5V1, FMR1, CD207, OR2I1, ATAT1, NOD2, MYL4, GDF15, TMEM120B, CCR3, NFAM1, ISY1-RAB43, TM4SF20,
SAMD5, FKBP3, DDI2, SNAI2, PARM1, CADM3, BATF2, CXCR4, SFSWAP, PRIMPOL, F2RL2, IWS1, CFAP141, SRSF6, ABCG2, OR5P3, OR9G9, KRTAP5-11, OR2B8, GINS2, OR8B2, EXOC4, KRTAP5-3, KRTAP19-3, RAB18,
KSR2, KCNT2, GTF2IRD2B, SEMA3C, LY6G6F, ETAA1, ANKK1, TEAD2, HERC4, GLTP, PIK3C3, GNG11, KRT40, TAFA4, NLK, THAP6, SNX13, SERPINI2, AMOT, PCDHGB5, NUB1, OR2AE1, TMEM239, RORA, SLC25A12,
PEDS1, HINT2, TCEAL2, ZBTB35, EEF1AKMT3, PYDC2, RHNO1, GAN, LYPLA2, TREML1, FKBP6, SURF2, KDM3B, GAB4, WDR83OS, TMEM109, FOXG1, HEPACAM2, MMP2, OR2B6, ZNF317, YPEL4, MLST8, SNPH, HSD17B6,
ITPKB, TTBK1, CLPSL2, TAB3, RPL23, NLE1, RTL9, STRN4, OR8K1, NPRL2, RAB3IP, ERC2, PSMA3, IL10RB, IL31, CD74, CDK18, DST, BEND6, IL17RC, CDH13, GPRASP2, PRB3, SLC7A13, TCEAL9,
OR13H1, IL18, S100P, PZP, KIDINS220, VTA1, PCDHA4, SCN7A, PHF5A, SEMA4A, OR8U1, BMPR1A, NTNG2, ADGRL3, PI16, VSIG2, FERMT2, IDO2, BABAM2, HSD3B2, RAB34, PKN2, CP, METTL14, RALGAPA1,
ZNF596, GZMB, PXDNL, AKAIN1, ACRBP, CNTFR, TACR2, TACR1, TF, RUNX2, ZNF148, SOS1, IFNE, ERH, SARNP, UTY, WFIKKN2, DACH1, ZNF79, TLNRD1, OR52K2, ARHGAP5, SLC22A24, ZSWIM2, CHL1,
GRXCR2, IPO7, IQCF3, OR52N5, AGTR2, ADD3, AKNA, COMT, FIP1L1, MSS51, MYF6, PRDM6, NCF4, ALX3, ZCCHC7, MAGOHB, PRRG2, KRTAP19-7, APCDD1, GYPB, MXRA5, BRAF, MRPL18, SLC25A31, STXBP5L,
TBC1D5, CD276, OPRPN, TLR8, ITLN1, BBOX1, CKAP2, WFDC13, OR5B2, FMNL3, TAS2R43, MAGEC1, METAP2, PLA2G2E, AIF1, GSTA1, LGALS14, PRAMEF7, TRIM55, CPVL, MTHFD2L, NEDD9, BIRC3, RNASE7, TBCB,
SLAMF8, SNX1, CIAO2A, PELI1, CH25H, RAB13, KRTAP1-3, RPS3A, EFR3B, KTN1, COG2, EBLN1, GTF2H2C, SOX4, DPP6, ARMCX6, TPH1, FEM1C, DMAC1, FIBIN, DOK5, SPRR4, ARHGEF5, TPP2, MMP10,
DEFB127, BOLA3, IRAG2, TOM1L2, IMPG2, AKT1, TTLL4, DNAJB5, FBXO47, ZNF561, H1-4, MYO7A, OR52E6, MYH11, WFDC9, OR5D13, ZNF827, DR1, LRP10, RCE1, CXCL1, H3C13, FRMPD2, MYOM2, NDUFA1,
RNF113A, KMO, FXR1, PSMB6, SNRNP48, CFAP73, HOXB2, EIF2S3B, HERC2, TAS2R16, CTSV, SERPINA2, SMIM9, FTHL17, ALOX12B, ZNF462, HYPK, EFCAB11, TDP1, TCEANC2, DCAF17, BBX, CHST5, RTN4IP1, TYROBP,
ACOT1, PIGC, ZDHHC7, TMEM213, ZMIZ1, TRARG1, NPPC, ERCC6, PCP4, LPCAT1, OR5H1, FCRL1, OR4F15, AP1AR, TENT5C, MALRD1, SLC1A4, ANKS4B, FCGR2C, PYGO2, KRTAP3-1, CD177, S100A8, ZC4H2, ZMYND12,
PPCS, AIPL1, KIF9, PPDPFL, IGBP1, MUC22, IL6ST-DT, OR52I1, GBA1, GLRX, NMI, ARMCX4, FCSK, CD19, TFAP2D, FCRLB, RESP18, IRS4, DKC1, TSACC, ENPP6, CD300LG, CYP7A1, ADGB, NAIP,
ZNF354C, POU4F3, NKX2-8, HINFP, SMIM10L2B, CHD3, ZNHIT1, PTGR1, OR3A2, RALGAPB, SP100, TCF7L2, IRAK4, SUMO4, CNTNAP4, STEAP4, CHRNA6, RPP38, PSMC3IP, LRRC43, HTR1E, CACNA1C, OR2J2, MPIG6B, AKT1S1,
VRTN, ABCD4, FAM156B, DNAAF6, ANTXR2, FAAH2, DMTN, GOLPH3L, C4BPA, EFCAB5, ACSL4, GANC, UNC5CL, HLA-DOA, MBTPS2, KLRF2, PRKAB2, HOMER3, ASTN1, PRRG1, ELL3, MTRFR, CYP2A7, SPATA7, PAPSS1,
OR10T2, ODAD2, CST11, MARK1, ZNF440, PVRIG, TBX15, VCX3B, THRA, KCTD1, NECAB2, OR2G3, GARIN4, CYP4F22, KCNH7, SYTL2, SSR3, GLMP, ARMCX5, POU1F1, ZNF654, CELA3A, PDHX, DAZAP2, STMN3,
ITM2C, FGD6, CENPS-CORT, SLAIN1, GNPDA1, ZNF212, B3GNT8, WWTR1, DNAH2, SDHA, RNF128, ORC4, ARID3A, SAXO4, ETV1, KRTAP20-3, OOSP4B, LDHD, ARHGEF35, UGT3A2, SLC30A9, DAPP1, GTF2A2, CRKL, INIP,
OR10G7, INSC, GARNL3, NFIA, RAB11A, CCM2, ZNF417, MT1A, SLC25A30, SLC9A8, HIPK2, RBM15, PALD1, CASP1, SAGE1, NWD2, KRT222, CD48, GFRAL, CCL15, PDGFRB, NAGK, HTR2A, DGCR6L, LALBA,
ENY2, IGSF1, SLF2, TRPT1, TIGD1, EIF4E2, SLC25A19, PLAC1, ANAPC10, GAP43, ANO5, CARD18, LRRIQ3, FPGT, UBTFL1, PCDH17, FATE1, SMIM29, TMED8, BARHL2, ZNF639, GMCL1, SEPTIN14, GPR21, SLC7A8,
CPEB4, RASAL2, CNTNAP5, COL5A2, PCDHGA12, SMPD1, ACYP1, AKAP11, FAM110A, EPG5, YBEY, MCM3AP, CCDC88B, CAMK1G, CHST4, ZNF292, MYOF, VSNL1, RAD50, PAGE2B, STK4, STRADB, KLHL35, FUT3, KRT12,
PDCD1, MARK4, DDX1, PCSK5, METTL13, TAF6L, AASS, ANKIB1, PIN4, HSD17B4, CCL23, CCR2, KCTD15, IL6ST, OR11H6, SUMF2, RALY, MCM6, GMNN, GCGR, TSGA13, IL36RN, KEL, TYRP1, BTN2A1,
MTX1, THBS3, ANXA2R, SLC24A4, DLX1, DCX, IL7R, MIER1, DNAI4, FAM151A, NME7, BLZF1, NFIX, TAS2R40, SUSD3, CLEC12B, HJV, ULBP1, SETD7, TNNI2, PNKD, ATP2C1, CAMSAP2, PRKD1, AK2,
HPCA, HOMEZ, ARHGAP24, OR4Q2, PRAMEF12, TAS2R20, GPR174, KDM2B, KRTAP6-3, MACROH2A2, IQCJ-SCHIP1, KIF6, SIAE, AKR1D1, MCOLN1, MS4A7, MS4A14, S100A7, OR6T1, SRI, FCGBP, FDCSP, RGPD1, TRAF3IP3, CD3E,
MTRES1, TMEM233, DEFB128, AKAP1, NSRP1, DDOST, PITRM1, SIAH1, MTMR11, FABP4, HEMK1, FNDC9, ZNF549, PWP1, WDFY1, GOLGA6L10, COPG1, TSR1, ZNF300, PSIP1, GAL3ST4, CD160, JPH3, RAD51B, GOLGA8G,
CYB5D1, MEDAG, PEMT, CALHM4, ABHD2, ZNF396, RPS26, PKIA, GOLGA6L6, GOLGA6L1, GOLGA6L24, GOLGA6L26, CMC1, RPS27L, GOLGA8K, CST1, CDY1, TANC1, LPGAT1, OMD, PDGFD, HOXD11, SCYGR2, OSBPL3, LRRC8C-DT,
SRY, NANOS3, SLC37A3, RAB19, CGB7, INTS2, CMBL, SCPEP1, ARID5B, TAS2R1, ERVFRD-1, PTRHD1, COX14, COPB1, MSANTD5, ELP3, TINAGL1, DEFB124, SEC31B, SYNPO2L, PRKDC, MCM4, LSMEM1, TRIM64B, VCPKMT,
OR13D1, KDM4F, CD200R1L, PHF20, PPP2R2B, MUC21, KRTAP26-1, ATP6V1B1, OS9, GUCY2D, OR8K5, ITK, LRP5, ABCG4, NEUROG1, ZNF281, LCAT, SLC35D4, SUPT3H, DEFB136, COX5B, NYAP1, TOR3A, LCE2D, KCNIP3,
PCDHGA4, CLEC11A, COLQ, CALCOCO2, FKBP8, TFDP2, SLC35C1, CREB3L2, C1QBP, HDGF, DPP10, VARS2, GPR179, ARF3, PIK3IP1, IRX5, OR4C16, ANKRD37, TOB1, KCNH1, RAMP2, RBM33-DT, TLR4, GABBR1, KRT78,
TOM1, ERP44, ING1, SOCS3, ERLIN2, SLX4, TTC32, LCN2, PCDHB15, NR6A1, EFCAB13, NECTIN2, HMGN3, SIX3, SCGB2A1, KCNN4, RPL29, CLEC7A, PRPF3, FYB1, TMIGD2, H2AB1, H2AB2, RARRES1, ASCL4,
RMDN2, RSBN1L, FAM53A, NEUROG2, NUFIP2, DNASE1L3, DIMT1, RELT, ASB5, DDO, STEAP2, LRRC19, LRRC47, ARHGEF3, ATP6V0E2, ADGRF4, TSHB, DTX4, NOTO, UGT2B28, POU4F1, DEFB106B, SLC7A6, THPO, KRT26,
TMC6, LIF, GJA10, OR9A4, MBD4, TNNI1, FCRLA, PCDHA7, ARL5C, ALPK3, BLOC1S5, USP25, GADL1, ABHD16B, IL19, LY6K, OR2Z1, CDY2A, MANEAL, NDUFB4, DIP2A, PIK3R6, CLOCK, NPEPPS, NR2C1,
KCND2, EEF1AKMT4-ECE2, VAV1, CLMP, LRRTM2, RAP1B, PTBP2, AMY2B, PCNP, OR10AD1, CFAP100, NUTM2G, CALCOCO1, BCO1, DPF1, DCN, GJB5, THOC2, ADAMTS19, ALG5, CMTM7, INSL5, MED29, PDPK1, TBC1D10B,
WASH8P, DIDO1, PABPC3, CRYL1, PKN1, ASB17, HSFY2, ALDH1A3, OTOR, GALNT8, PRLR, PRAMEF26, DDX53, RXFP2, SCFD1, VGLL2, KLHDC1, LRTM3, ARHGAP31, RCHY1, ZIC1, RDX, HPN, OR5P2, UXT,
MBD3L2B, MLC1, HHIP, ABCC12, SLC27A3, AURKB, SSPN, CRISP1, EPB41L4A, LRRC3B, EPHA5, LAMB3, ELF4, ZPBP, SLC4A4, HELQ, MRPS18C, EGF, PRR19, COMMD10, RFLNB, SYCP2, MRPS18A, OR10W1, PLPBP,
CT45A1, APELA, OSGEPL1, TTC12, PHF19, PPP3R1, CALML3, LCE4A, GABRP, DAOA, PDLIM5, ATCAY, GRB14, OSGIN1, DEDD, NKX2-5, IFIH1, OR2M5, FRG2B, FRG2, CTSG, ELOVL7, MINK1, JPT2, ASF1A,
P3H3, PAGE3, TMED7, VPS33B, TIGD6, KDM6B, GOLGA8S, GOLGA8F, HMX2, TRMT10B, APOF, OR5L2, SENP8, PPP1R7, SLC17A8, CMTM8, ZNRF3, SCX, GRPEL1, NOP14, BCAR1, TENM3, STXBP6, OR2D2, PKD1L3,
CAV2, KIF16B, SYNPO, FAM50A, HHLA1, KIF4A, SLFN12L, CNIH2, LIPH, HYKK, NOS1AP, SERPINE1, TAS2R13, SIGLEC15, SLC9A5, HTR3C, HS3ST4, AMPD3, SEMA3F, MYADML2, GIMAP2, TMPRSS5, CPEB1, PRAMEF15, TDRD7,
REPS1, MYORG, MNDA, TAS2R46, POU6F2, KMT2B, IRF2BPL, STK38, SIX6, FAM110D, CHRDL2, PDZK1IP1, CDK1, ADAM7, FCAMR, MRPL13, RIMS4, LRRC9, NTN1, NUTM2B, ANKRD40CL, ZSCAN18, VSTM2L, SMCO3, OR51E2,
OR51C1, ENPP4, C1QB, SATL1, ZNF711, PCDHA13, NKX2-4, MAP3K4, INVS, ZNF121, KCTD4, RSPH9, RIOK1, UBE2L5, LINGO4, FABP7, GRIP2, CCN6, OR8D4, TNFAIP2, PAGE2, NPRL3, CSP2, THG1L, ZBTB17,
CCDC50, COPS3, OR2T35, OR56A4, RAMAC, WDR17, PCMTD1, ROPN1L, RAD23B, ECRG4, MPP2, DEFB115, L1TD1, GCNT7, POLK, HMHB1, OXA1L, NRL, SEZ6, CTTNBP2NL, PCYOX1L, LRRC39, TAS2R39, GLI2, PRR9,
PPFIA4, RTN4R, H2BN1, SPACDR, TAS2R31, EFS, ODR4, MT1HL1, HTR3A, RELN, USP17L7, TRPV2, FOXD4L1, LRIT1, OR4C46, ZNF696, RHOU, WNK1, DRAP1, RND1, PDE1C, GKAP1, CFAP43, GPR27, ZFYVE1,
HGD, NR1D2, POLR2B, SLMAP, SCLT1, RFX4, CCL22, AFG2A, LRCH3, RNPEP, WFDC10A, MNAT1, PGLYRP2, SLC35D2, CCDC60, MAFF, EVI2B, NOX1, NDEL1, S100B, AIG1, LYPD4, GNG8, LTC4S, CLEC2L,
PAQR3, CLIC2, HTRA2, DUSP16, SMR3B, C1QTNF1, CCNG1, KLF9, NTRK3, CHD4, CEP15, SOCS6, CHRND, FBXO45, TUBA1A, AUH, ZNF22, TIMM10, RPUSD4, SIRAL1, ZNF680, MAP3K15, KCTD14, ESRRB, ZCWPW2,
DNAJC13, ANKRD17, ITGA1, PELO, CYP26C1, MOG, NSMCE1, NCK2, USP3, GZMA, SCGB2A2, EGFL7, PIP4P2, UNC5C, RHBDD1, NDUFA12, OR4L1, MON1B, VEZF1, LMAN1, TAPBP, ENSA, ZBTB20, PDGFB, MDN1,
NDUFA11, SCG2, CPXM2, ANXA1, LYZ, TRMT11, ANKRD28, SLITRK1, GPLD1, ENTPD3, SAMHD1, PLGRKT, CAMKMT, TAS2R30, LTK, NTS, MUC15, SLC60A2, C4B, C4A, HOXC9, CEMP1, ANKRD18A, CARD14

Link: https://ncbi.nlm.nih.gov/gene/7738
